# ZKSCAN1 CH12.LX mm9

Organism: Mus musculus
Source: Enrichr library ENCODE TF ChIP-seq 2015
Set type: target genes near binding peaks of a transcription factor in ChIP experiments
Resource: http://genome.ucsc.edu/ENCODE/downloads.html

Genes (1240):
1110002L01Rik, 1110006O24Rik, 1110065P20Rik, 1600014C10Rik, 1600020E01Rik, 1700012D01Rik, 1700018B08Rik, 1700018L02Rik, 1700029M20Rik, 1700030K09Rik, 1700052K11Rik, 1700063O14Rik, 1700096K18Rik, 1700122O11Rik, 1810044D09Rik, 2210417A02Rik, 2310011J03Rik, 2310033P09Rik, 2310061I04Rik, 2610005L07Rik, 2610318N02Rik, 2810013P06Rik, 2900026A02Rik, 4921508D12Rik, 4930413G21Rik,
4930471M09Rik, 4930523C07Rik, 4930539J05Rik, 4930581F22Rik, 5031425E22Rik, 6820431F20Rik, 9030204H09Rik, 9230114K14Rik, 9330151L19Rik, 9530026F06Rik, A230056J06Rik, A430005L14Rik, A630066F11Rik, A930001C03Rik, AA387883, AA415398, Aacs, Abcf2, Abcg2, Acaa2, Acad10, Acads, Acadvl, Acer2, Ccr10,
Acsm4, Actb, Actr10, Acyp1, Adam10, Adam22, Adamts10, Adamtsl5, Adap1, Adarb1, Adat2, Adck1, Adgra2, Adh5, Adnp, Ado, Adss1, Ago2, Ahr, Ahsa2, Ahsg, Ajm1, Ak3, Akap8l, Aldoa,
Alg5, Alkbh2, Amfr, Ammecr1l, Angptl6, Ankle2, Ankrd11, Ankrd17, Ankrd27, Ankrd52, Anxa2, Ap1g1, Ap1s1, Ap4m1, Aprt, Arf3, Arhgap25, Arhgap27, Arhgef10l, Arid1b, Arid2, Arl14ep, Arl5a, Arl8b, Armcx5,
Arpc1a, Asb1, Asb6, Ass1, Asxl2, Atg2a, Atic, Atp2a3, Atp2c2, Atp5f1d, Atp5mc3, Atpaf1, Atxn1l, Atxn2, Atxn2l, Atxn7l1, Atxn7l3b, AU041133, Aurkb, Avil, AW209491, AW495222, B3galt4, B4galnt2, B4galt7,
Bahd1, Banf1, Bbc3, BC005561, BC051142, BC055111, BC096441, Bcl2a1a, Bcl2l15, Bcr, Bicdl2, Bid, Birc5, Birc6, Blnk, Bloc1s5, Bmal2, Bmf, Bmpr1a, Bod1l, Bola3, Bop1, Brap, Brca2, Brd2,
Bri3bp, Btbd19, Btf3l4, Btg2, Btn2a2, Bud13, C030037D09Rik, C130036L24Rik, Calm1, Calm3, Calr3, Camk2n2, Capn9, Caprin1, Capzb, Carmil1, Cass4, Catsper2, Cbarp, Cbfa2t2, Ccdc124, Ccdc137, Ccdc6, Ccdc71, Ccdc71l,
Ccdc88a, Ccdc88b, Ccdc90b, Ccdc91, Ccl22, Ccl25, Ccl27a, Ccnd2, Ccnd3, Ccne2, Ccng2, Ccnk, Cd24a, Cd68, Cd74, Cd84, Cdadc1, Cdc42ep5, Cdcp2, Cdhr2, Cdk17, Cdk2ap1, Cdk5r1, Cdk6, Cdkn2c,
Cebpg, Cel, Cep131, Cep68, Cep85, Cers2, Cfap68, Chchd4, Chid1, Chmp2a, Chmp7, Chst1, Ciart, Cilk1, Cimip5, Cip2a, Ckap4, Clk3, Clptm1l, Clspn, Cltc, Cmtm3, Cmtm4, Cnot4, Cnot8,
Cog2, Cog7, Cops8, Corin, Cox14, Cox18, Cox20, Cpne3, Cpq, Cpsf3, Creb5, Creg1, Crtc1, Crtc2, Cryba2, Csrnp1, Scp2, Ctnnb1, Ctse, Ctu2, Cxcr5, Cyp2d22, Cyren, Cyria, Cyrib,
D2hgdh, D430019H16Rik, D430020J02Rik, D5Ertd579e, D630033O11Rik, Dapk3, Dbf4, Dcaf5, Dcaf6, Dcaf8, Dcph1, Ddhd1, Ddx39a, Ddx51, Defb30, Degs1, Derl3, Dgcr8, Dgkz, Dhrs13, Dhrs7, Dhx15, Dhx30, Dis3l, Dap3,
Dlst, Dmxl1, Dnaaf2, Dnajb1, Dnajb14, Dnajc1, Dnajc13, Dnajc15, Dnajc19, Dnajc21, Dnal4, Dnm1l, Dnpep, Dock10, Dock6, Donson, Dop1a, Dpp7, Drc10, Drc8, Dtx2, Dtymk, Dusp3, Dusp4, Dusp7,
Dvl3, Dynll1, Dynlt1b, Dynlt4, Dzip3, E130018N17Rik, E130317F20Rik, E2f2, Ebpl, Ech1, Edc4, Edf1, Eef1akmt2, Egln1, Ehbp1, Ehbp1l1, Ehmt2, Eif1ad, Eif4a2, Eif4e, Eif4h, Elac1, Elavl1, Elf1, Emc7,
Eme1, Eme2, Enc1, Enpp1, Entr1, Epc1, Ephx2, Epn1, Erbin, Erlin2, Etv6, Exoc2, Exosc7, Exosc8, Extl2, Ezh2, F730043M19Rik, Fabp1, Fahd2a, Fam131a, Fam174c, Fam20a, Fam219b, Fam3c, Fam43a,
Fam89b, Fasn, Fas, Fbxo10, Fbxo36, Fbxo9, Fcrla, Fdx2, Fdxacb1, Fgd3, Fgfr1op2, Fhad1os1, Fhl3, Fndc5, Fnta, Folr1, Foxj3, Fpgt, Frat1, Fscn1, Fxr2, Fyttd1, Fzd4, Gab2, Gabpb2, Gabrq,
Galnt1, Galnt14, Galnt6, Gatc, Gatd1, Gbp10, Gcn1, Gcsam, Gdi1, Gigyf2, Glo1, Glrp1, Glrx3, Glyr1, Gm10510, Gm10778, Gm10785, Gm12669, Gm15708, Gm15787, Gm16861, Gm17769, Gm17801, Gm19424, Gm1968,
Gm20324, Gm20605, Gm2518, Gm2a, Gm4262, Gm4532, Gm4814, Gm5069, Gm5820, Gm7538, Gm8615, Gm9958, Gna11, Gna15, Gnat2, Gnb1l, Gnb2, Gng2, Gng5, Golga1, Golga3, Gprasp1, Grcc10, Grk6, Grm2,
Gse1, Gstz1, Gt(ROSA)26Sor, Gtf2a1, Gtf2i, Gtf2ird2, Gtf3c5, Guf1, Gypc, H2-Aa, H2-Ab1, H2-D1, H2-DMa, H2-DMb1, H2-DMb2, H2-Eb1, H2-L, H2-Ob, H2-Q7, H2-Q9, Hace1, Hbp1, Heatr9, Hectd1, Heg1,
Herpud2, Hexim2, Hhex, Higd1a, Hlcs, Hmg20b, Hmgxb4, Hnrnpf, Hnrnpk, Hnrnpm, Hnrnpr, Hnrnpu, Homer1, Hoxa3, Hoxd4, Hpcal1, Hsd17b8, Hsf1, Hsp90ab1, Hspa12b, Hspb9, Hspd1, Hspe1, Ibtk, Icam4,
Ifi30, Ifna11, Igf1, Igfals, Igtp, Il13, Il17ra, Il6, Il6ra, Impdh1, Ing3, Ing5, Inhbe, Ino80c, Ino80d, Ino80dos, Inpp5f, Ints13, Ip6k3, Ipp, Iqcb1, Iqcc, Iqcf4, Iqgap2, Irak4,
Isg20l2, Ist1, Itga10, Itga11, Itgal, Itgax, Itgb1bp1, Itm2c, Itpk1, Itpkb, Jazf1, Jun, Jund, Kat2a, Kat6a, Kat8, Katnbl1, Kcmf1, Kcnk4, Kcnn4, Kcnq5, Kdelr1, Kdm4b, Kdm5b, Kdm6b,
Keap1, Khdrbs1, Khk, Kif3b, Klb, Klhdc8b, Klhl15, Klhl21, Kmt2a, Kmt2e, Kmt5b, Kpna1, Kpna3, Krt81, Ksr1, Lag3, Lage3, Lamtor1, Lamtor3, Laptm5, Lck, Ldlrad1, Ldlrad4, Lekr1, Lgals1,
Lgals4, Lgals6, Lgsn, Lingo3, Lipg, Lmln, Lmnb1, LOC100504703, Lockd, Lpcat1, Lpin1, Lrch4, Lrfn1, Lrp11, Lrp6, Lrrc40, Lrriq3, Lsm3, Lsm6, Lsp1, Ltap1, Ly6a, Ly6c1, Ly6c2, Ly6i,
Ly86, Lypla2, Lyrm9, Lzic, Macroh2a1, Bap1, Maip1, Mall, Map2, Map2k3, Map2k3os, Map2k4, Map2k6, Map3k12, Map4k3, Mapk3, Mapk4, Mapk7, Mapkapk5, Marcks, Mark2, Mbd1, Mbd3, Mccc1, Mccc1os,
Mcm3ap, Mcm7, Mcur1, Mdp1, Med13, Med15, Med6, Mef2a, Mef2d, Metap1, Metap2, Mettl25b, Mex3b, Mfap4, Mfng, Mgmt, Mgst3, Mia2, Mical2, Micu2, Midn, Mier2, Mier3, Mios, Mir130b,
Mir135b, Mir155, Mir183, Mir191, Mir1931, Mir1932, Mir1956, Mir1982, Mir301b, Mir3089, Mir3109, Mir326, Mir345, Mir425, Mir467f, Mir5107, Mir5131, Mir546, Mir713, Mir9-2, Mir96, Mknk1, Mkrn1, MLL2, Mllt6,
Mnd1, Morf4l1, Mpc2, Mprip, Mpz, Mroh2a, Mrpl12, Mrpl27, Mrpl53, Mrpl57, Mrps34, Msh4, Msi2, Msl1, Mta2, Mta3, Psap, Mtf2, Mtfp1, Mtif3, Mtmr12, Mvb12b, Mxd4, Mycbpap, Myo5a,
Mzb1, Naa10, Naa15, Naa25, Naa35, Nab2, Nadk, Napepld, Nat10, Naxe, Nbas, Nbeal2, Ncapg2, Ncbp2, Ncbp2as2, Nccrp1, Nceh1, Ncf4, Ncln, Ncoa2, Nde1, Ndst2, Ndufaf3, Ndufb8, Neat1,
Necap1, Necap2, Nedd1, Nek6, Nelfa, Nrf1, Nfe2l2, Nfil3, Nfkbie, Nfx1, Nfxl1, Ngly1, Nhlrc3, Nipal2, Nipbl, Nkd1, Nln, Nlrx1, Nme3, Nmnat1, Noc4l, Nod2, Nodal, Nol4l, Nop56,
Notch1, Npnt, Nr1d1, Nr1h2, Nras, Nrp2, Nthl1, Nuak1, Nucleolin, Nudt14, Nudt16l1, Nudt19, Numbl, Nup133, Nup153, Nup160, Nwd1, Oasl1, Ociad2, Odad4, Ogt, Opa1, Optn, Or2k2, Or2t26,
Ormdl1, Osm, Otogl, Oxld1, Oxsm, P2rx3, P2ry10b, P2ry6, Pafah1b1, Patz1, Pbk, Pcbp1, Pcbp2, Pcdh1, Pcmt1, Pdcd10, Pdcl3, Pdf, Pdia3, Pdk1, Peli3, Pelp1, Pex13, Pex3, Pfkfb3,
Pgs1, Phc1, Phf11a, Phf21b, Phf7, Phip, Phykpl, Pigk, Pim3, Pip4p2, Pisd, Pisd-ps1, Pisd-ps2, Pisd-ps3, Pkp1, Pla2g12a, Plcg2, Plcxd1, Plcxd3, Plekhb2, Plpp2, Plpp3, Plxnd1, Pmepa1, Pmpca,
Pms1, Pnpla3, Pofut4, Poldip2, Polg2, Polr1a, Pom121, Pomgnt1, Pomp, Pomt1, Pomt2, Popdc2, Pou2af1, Ppcs, Ppia, Ppil4, Ppm1a, Ppm1m, Ppp1cc, Ppp2r3a, Ppp3ca, Ppp4r1, Prag1, Pram1, Prkcd,
Prkx, Prmt2ip, Proser1, Prpf39, Prpf8, Prr5, Psd4, Psmb8, Psme1, Ptbp1, Ptcd3, Ptch1, Pten, Ptgr2, Pthlh, Ptma, Ptov1, Ptpmt1, Ptpn11, Ptpn6, Ptpn9, Ptprs, Pus10, Pus7l, Qsox2,
Rab10os, Rab25, Rab35, Rac1, Rac2, Ranbp1, Rap1a, Rasgrp4, Rasl10a, Rassf2, Rassf7, Rb1cc1, Rbbp6, Rbbp7, Rbl1, Rbm22, Rbm25, Rbmxl1, Rbpms, Rcor2, Rex1bd, Rffl, Rfx2, Rgl2, Rgs9bp,
Rhbdf1, Rhod, Rhof, Rassf4, Riox1, Rmi1, Rmnd1, Rnf103, Rnf135, Rnf139, Rnf14, Rnf157, Rnf166, Rnf44, Rnf6, Rnls, Rpa3, Rph3a, Rpl39l, Rpl8, Rplp2-ps1, Rpp21, Rps10, Rps15a, Rps26,
Rptor, Rrm2, Rrp1, Rtp4, Rufy2, S100pbp, S1pr2, Sav1, Scaf8, Scamp2, Scarna17, Scd4, Scly, Scn8a, Scyl1, Sdc3, Sdhc, Sec11c, Sec22b, Secisbp2, Secisbp2l, Selenoo, Selenot, Selplg, Sem1,
Serpinb9, Serpini1, Setd2, Setd3, Setd5, Wbp4, Sf3b1, Sf3b4, Sgtb, Sh2d3c, Sh3bgrl, Sh3bgrl3, Sh3bp1, Sh3glb1, Sh3pxd2a, Sh3tc1, Shb, Sipa1, Ska3, Skil, Slamf7, Slc10a7, Slc16a1, Slc17a9, Slc19a3,
Slc25a20, Slc25a22, Slc25a29, Slc25a35, Slc25a36, Slc25a40, Slc25a51, Slc26a9, Slc2a6, Slc30a7, Slc35a2, Slc35b2, Slc41a2, Slc43a2, Slc44a2, Slc5a5, Slc67a1, Slc6a7, Slc72a1, Slc7a10, Slc7a1, Slfn5, Slfn9, Slit1, Sltm,
Smarca4, Smarce1, Smim3, Smpd5, Smu1, Smyd2, Snapc2, Snapc5, Snhg20, Snhg7, Snn, Snora17, Snora43, Snora68, Snord110, Snord2, Snord99, Snrnp70, Sntb2, Snx12, Snx14, Snx4, Socs1, Socs3, Socs5,
Sp110, Sp140, Sp140l1, Sp140l2, Spata1, Spata45, Spcs2, Speer4cos, Spn, Spryd3, Spsb2, Sqstm1, Srd5a3, Srsf1, Srsf11, Ssbp1, Ssc5d, Ssr3, Ssrp1, St3gal4, St6gal1, St6galnac4, St6galnac5, Stab1, Stard4,
Stil, Stk10, Stk24, Stk31, Stmp1, Stx6, Sumf2, Sumo1, Supt16, Supt5, Svs6, Syde2, Syn3, Synrg, Sytl1, Tada1, Taf13, Tango6, Taok3, Tarbp2, Tatdn2, Tbc1d1, Tbl1x, Tbl1xr1, Tbpl1,
Tbrg3, Tbx19, Tbxa2r, Tcf12, Tes, Tesc, Tfap4, Tfg, Tgfb1, Tgfb3, Tgif2, Tgm7, Thap3, Them4, Thumpd1, Thumpd3, Tkt, Tlk2, Tmco4, Tmco6, Tmed8, Tmem109, Tmem170b, Tmem176a, Tmem176b,
Tmem179b, Tmem229b, Tmem242, Tmem25, Tmem253, Tmem42, Tmem43, Tmem50a, Tmem62, Tmem9b, Tmpo, Tmt1b, Tnfaip8l2, Tnfrsf11a, Tnfrsf14, Tnfrsf26, Tnfsf10, Tnfsf12, Tnpo1, Tnrc18, Tob2, Tomm20, Tomt, Top1, Top2b,
Tor1aip1, Tor1aip2, Tpcn1, Tpi1, Tram1, Trerf1, Triap1, Trib1, Trib2, Trim14, Trim28, Trim29, Trim39, Trim56, Trip12, Trmt10c, Trmt2a, Trnau1ap, Trnt1, Tsc1, Tsc2, Tsc22d2, Tsen15, Tspan31, Tspan32,
Ttyh2, Tubgcp6, Tusc2, Txndc12, Txndc15, Tyro3, Tyrobp, Tyw5, Ubap2l, Ubb, Ubc, Ube2d3, Ube2e1, Ube2f, Ube2i, Ube2l3, Ube2z, Ubn1, Ugt1a7c, Uimc1, Ulk2, Umad1, Unc119, Unc5b, Unc93b1,
Unk, Uqcc5, Uri1, Usp16, Usp19, Usp3, Usp35, Usp47, Uspl1, Utp14a, Vamp8, Vcf2, Vcl, Vcpkmt, Vma12, Vmn1r202, Vmn2r29, Vps33b, Vps35l, Vps37a, Vps37c, Vps51, Wac, Wasf2, Washc3,
Wdr41, Wdr5b, Wdr95, Wnt11, Wtap, Xpc, Xrra1, Yars1, Yars2, Ybey, Yrdc, Ythdf2, Zbed3, Zbtb44, Zbtb7a, Zc3h6, Zc3h7b, Zdhhc17, Zdhhc2, Zdhhc20, Zdhhc3, Zdhhc5, Zfat, Zfp12, Zfp128,
Zfp143, Zfp202, Zfp219, Zfp236, Zfp282, Zfp296, Zfp341, Zfp382, Zfp395, Zfp410, Zfp426, Zfp444, Zfp451, Zfp458, Zfp518a, Zfp553, Zfp579, Zfp58, Zfp65, Zfp652os, Zfp691, Zfp729a, Zfp746, Zfp771, Zfp783,
Zfp85os, Zfp87, Zfp937, Zfp956, Zfp963, Zfpm1, Zfta, Zfx, Zmym4, Zmynd12, Zmynd19, Zmynd8, Znhit2, Znrf1
